extracellular region (part 2 of 2)
Arabidopsis thaliana, Gene Ontology annotations

The space external to the outermost structure of a cell. For cells without external protective or external encapsulating structures this refers to space outside of the plasma membrane. This term covers the host cell environment outside an intracellular parasite.

Identifier: GO:0005576
Synonyms: extracellular
Parent terms: is a cellular anatomical structure
Child terms with annotated genes: external encapsulating structure (688); extracellular organelle (13); apoplast (521)
Aspect: cellular component
Further genes annotated only to more specific terms: 498
Evidence codes: EXP inferred from experiment; HDA high-throughput direct assay; IBA biological aspect of ancestor; IC inferred by curator; IDA direct assay; IEA electronic annotation; IMP mutant phenotype; ISM sequence model; ISS sequence or structural similarity; RCA reviewed computational analysis; TAS traceable author statement

Genes annotated directly: located in, ISM, continued:
AT4G02420, CYP710A4, AT3G04190, AT2G15325, AT1G43090, AT1G72060, AT1G09750, WAKL10, BIR1, BGLU46, AT5G11412, AT4G38650, AT1G61490, AT5G26810, CYP705A15, SRF4, AT3G16660, AT5G39880, AT2G31425, AT2G17850, AT3G26720, TBL9, AT5G39160, UMAMIT24, AT3G14840,
AT1G49730, AT3G51340, AT3G17675, AT3G07010, VGD1, AT3G28490, AT2G41415, AT4G03230, AT3G18170, AT1G43080, JP630, AT1G61790, AT3G59660, AMY3, CHL, AT1G17860, AT2G16535, AT1G02460, AT1G23000, AT2G19150, AT3G10080, AT1G51915, AT4G17740, SIP2;1, LAC16,
AT5G65600, AT3G14040, sks15, AT4G17480, AT1G12570, AT5G25330, AT1G17150, CYP71A23, AT2G43620, AT1G56680, AT1G05660, AT3G07820, CRK33, AT4G09462, ENODL18, AT3G20015, CYP716A1, BFN1, AT1G66930, DGR1, AT1G16905, AMT1;4, AT5G22070, CYP702A1, CRK26,
AT1G36622, CEL3, GER1, AT1G08845, AT5G55180, AT4G18530, GER2, RLP40, AT4G23355, XTH2, AT3G09540, AT2G43880, AT3G20370, AT2G04622, AT5G07030, GRP-3, CRK3, XTH16, AT5G39180, UMAMIT2, ZIP2, AT3G02880, RLP32, AT2G27500, HK3,
AT3G24255, FUC1, AT2G29735, DTA2, AT5G10580, ADK1, OMTF3, AT3G43540, CRK20, AT5G25960, AT3G61270, AT5G46440, AT4G38660, AT4G23365, UPI, AT3G06770, AT4G24330, PDLP1, sks18, CYP705A21, XTH6, AT5G60520, AT5G03700, AT5G17200, AT1G44224,
CYP81D8, RHS14, EDA11, AT5G38990, AT1G09550, AT1G78520, VGDH2, AT5G17210, AT5G53610, BGLU17, DOX1, AT1G34850, AT4G38300, ENDO4, IRX12, AT3G49305, sks9, AT1G52180, AT3G17130, PnsL4, RLP12, A7, AGG3, SNG1, PDLP3,
AT4G25830, BGAL8, FEI2, AT1G03103, AT1G18486, BAM1, WAK4, TLP-3, AT5G07570, AT3G06090, AT3G28840, AT5G16700, ICME-LIKE2, AT3G42155, AT1G11925, PRK3, CSN6B, AT4G33840, AT1G64760, LAC17, AT3G26960, AT3G48060, AT4G25900, LECRKA4.2, AT3G24670,
TLL1, AT3G03828, AT5G19090, AT1G18980, AT1G34840, CYP79C1, AT1G49100, AT2G29170, AT4G32160, AT5G46890, AT5G53600, UBP16, PLAT2, AT2G30550, AT3G05910, AT5G19170, GLP5, AT1G11540, BBX26, AT5G02230, AT1G66910, AT1G21864, RIP3, AT3G07460, AT1G56418,
AT2G31110, FIP2, VSR1, PMI2, AT4G05430, AT3G04200, AT4G25600, XF1, CYP77A9, BGLU45, AT2G24810, AT3G13662, AT5G24010, AT1G62935, AT2G03360, AtMT4a, DGL, AT3G16750, LCV2, ATLP-1, AT1G66900, BAM2, AT5G61570, ERD4, PDLP7,
PCS1, PME61, AT2G35765, AT4G36000, AT5G01460, PAP26, AT3G50050, LAC1, AT2G15130, AT3G24130, AT3G54400, AT5G27765, AT2G24860, DLAH, AT3G53400, AT1G10747, AT4G35880, AT1G70160, AT5G38930, AT5G63087, BGLU11, TGG1, AT2G43860, AT3G26110, AT5G59110,
AT4G32090, BGAL15, AT5G38220, SWEET12, AT3G59390, AT4G12290, AT5G38170, AT2G33160, AT1G34810, AT1G25275, AT3G62360, LAC6, AT3G08930, AT2G32785, AT2G32380, BGLU16, HIT3, HSD4, AT5G60320, BT4, AT5G36770, AT3G46340, p24delta5, AT1G48100, CYP76C7,
AT1G61255, AT5G39390, AT3G27473, LOL1, LTP12, AT2G15780, AT3G45660, AT5G55450, AT3G07030, AT2G47870, UMAMIT11, AT4G31020, HCHIB, AT1G63300, AT1G52070, AT2G15220, ZYP1b, FLA12, RLK, AT1G22480, AT3G46280, AT1G34820, DGL1, AT4G22610, TET5,
AT2G41890, BGAL7, AT4G11180, SWEET13, AT4G33490, AT4G35725, AT5G24620, FLA11, AT1G67870, RLP39, TET7, AT1G76010, AT4G16563, DYW1, AT3G59180, AT3G60730, AT2G14440, AT1G62000, AT3G13403, AT5G36720, AT5G63230, GAMMA-VPE, ENDO3, AT4G12870, PAP85,
sks5, AT5G48140, AT1G49640, AT5G41290, AT4G18180, GEX2, YSL3, CRK25, AT2G32000, AT5G51370, AT3G55140, AT5G26260, AT2G25410, CYP712A1, AT5G67490, AT2G41451, AT1G30972, AT1G64235, AT5G10060, AT5G15802, AT4G01700, AT5G52280, AT1G29660, AT3G24480, AT1G54575,
XYLT, RLP54, XTH21, EP3, UNE9, AT5G22970, RLP57, AT1G62981, AT1G34800, AT1G67800, AT3G19430, AT3G44150, AT1G50050, AT3G51644, AT2G14846, BGAL10, PDLP4, AT1G21928, XTR6, AT1G11340, AT2G38900, AT1G34795, FQR1, AT5G67460, AT5G46900,
AT1G58242, AT1G65295, AT2G01630, AT5G51560, FH8, AT2G43590, SKS6, AT3G46800, AT4G12270, AT1G51840, SOS5, AT4G32100, AT4G06534, AT2G20597, AT3G57680, AT3G57830, AT5G34828, SKS1, AT3G15760, AT3G51070, TET12, AT4G01390, sks4, AT2G03370, BGLU14,
XTH13, CRK13, AT2G36290, XTH9, AT4G00840, DEG16, ATH9, AT5G14650, PMEI5, ALPHA DOX2, AT4G12825, AT3G11800, AT4G38670, HSD7, MEB2, AT3G44100, AT4G33770, CRK21, AT3G45330, AT2G04060, AT3G59730, sks3, CYP705A23, AT1G78040, LAC7,
AT3G04320, AT3G04010, AT1G18460, GL22, AT1G52855, AT1G11303, AT4G11900, AT4G22320, AT5G06770, AT1G05210, AT1G31335, AT4G22050, AT1G76020, AT5G26673, AT1G54957, AT1G13680, GAUT3, AT3G12000, AT5G42655, AT3G11870, AT1G22800, AT1G34860, AT2G16592, AT5G61540, AT5G02080,
PLA-I{gamma}1, AT2G38970, IRT3, AT3G11300, AT5G58375, AT1G55360, CRK39, TET11, AT5G08760, AT2G43580, AT1G50720, HSD6, SESA2, AT4G09465, AT1G65735, AT1G07680, ACYB-2, AT2G39630, AT5G07420, CYP710A3, AT5G17900, AT5G03350, LAC13, AT4G16640, AT5G18640,
PGSIP6, AT2G10455, AT1G66880, AT5G02140, AT1G55265, AT2G18370, AT1G66940, CRK32, AT3G12440, AT5G19580, AT4G00300, AT3G48208, AT1G32190, CKX7, AT5G07410, AT1G51823, AT1G26450, AT5G48490, AT1G10380, AT4G17280, AT5G37310, AT4G12900, AT2G32560, AT1G52050, AT1G30130,
AT4G29700, XTH28, AT5G01870, AT4G03945, AT3G44170, AT5G54855, LP1, AT1G29090, AT3G13224, XTH20, CRK28, AT1G06840, AT3G47510, AT4G04415, CERK1, AT5G18460, AT1G21835, AT3G52480, AT1G13050, AT5G23903, RLP34, AT5G39130, AT5G25260, AT5G06050, RLK1,
CYP702A6, PR4, AT1G66870, CYP94B3, AT1G07175, AT4G00955, AT4G23380, AT4G13210, AT5G61750, GXM3, ROP9, AT2G20605, UMAMIT6, SESA5, AT3G45840, AT1G32860, AT2G31345, AT1G34930, AT1G35290, GC5, CIP7, AT1G73920, AT1G66920, AT2G19210, AT2G15320,
AT1G75260, RLP56, AT1G10745, AT5G01160, AT4G28460, AT2G31690, AT5G17500, AT2G13295, AT1G62225, RLP4, SSL2, AT2G45040, AT1G27480, RKL1, AT5G26700, MKK3, NIP1, AT4G29260, AT1G32980, AT1G11920, AT3G42180, AT2G42980, EIF4G, AT1G01300, AT3G11720,
AT5G13980, AT2G44925, AT3G07273, AT1G76530, AT1G65760, AT5G23870, AT5G09280, AT5G45280, AT5G19240, AT5G20870, AT3G47380, AT5G39970, AT3G22580, AT1G14180, ENODL4, QRT2, AT5G48900, AT1G65484, AT5G44840, PPOX, AT1G53070, AT1G58245, PDCB4, AT4G29240, RLP50,
AT5G47020, DAD1, BGLU12, AT5G39150, AT2G26600, AT2G01710, AT1G12064, AT2G29660, AT5G62065, AT5G10530, XTH1, AT1G66180, PLA-I{beta]2, RLP6, AT3G04180, AT3G51330, TMN7, SUO, PG1, AT1G13380, AT4G13550, AT4G33590, IQD1, TET9, sks7,
AT3G51360, AT5G50630, RLP15, AT3G53320, RLP9, AT2G23200, BGAL4, GLP10, AT2G24320, AT2G15345, AT1G30974, AT3G45390, UMAMIT21, AT4G33820, USPL1, DPMS3, AT2G39640, AT4G15050, AT4G28350, AT1G61500, AT1G11960, AT4G12520, AT1G48750, AT5G56260, AT5G48550,
AT4G23080, AT4G22900, SWEET14, AT3G05940, BGLU18, AT1G76965, AT3G28193, LYK5, AT1G45063, AT3G28980, EXGT-A3, AT1G33220, PLAT1, AT3G21352, AT3G16960, AT1G10090, AT5G63225, AT4G09090, AT1G17360, AT3G28250, AT5G64550, AT5G60000, AT5G38950, AT1G07730, AT1G75810,
AT2G26620, AT1G62080, AT4G32460, AT1G64450, AT4G16165, DEG5, AT3G01870, AT1G21090, ETR2, AT4G29360, AT3G53330, AT2G45180, AT4G23360, AT3G22600, PCME, FLR1, AT1G74010, AT1G63055, MMP, AT2G30933, AT5G42500, AT5G36260, AT5G55720, ATL6, BGAL2,
AT3G45400, AT5G38980, AT3G55550, AT3G15356, AT2G23950, HERK1, AT3G04360, AT5G24820, AT5G05020, AT4G23370, AT4G21620, CWINV5, AT3G29152, LTP6, AT2G05830, AT3G23540, AT5G04310, C/VIF1, AT4G36190, AT5G01090, AT2G40280, APRL4, AT1G34815, ASD1, AT3G53250,
MAPR4, AT2G43270, AT2G22345, AT1G61065, P4H13, BMY2, AT2G14690, GulLO5, AT4G13760, AT1G77700, DIR5, AT3G09925, AT1G58280, AT1G23200, AT2G28240, RLK4, RD22, AT5G24318, FRK1, SWEET9, AT4G24780, AT1G56415, LINC1, AT5G59210, AT2G05540,
AT1G66852, AT3G16760, LPR1, TET10, AT5G25410, AT5G03120, FRUCT5, AT4G36195, AT5G11700, TBL42, AT5G23840, AT5G50345, AT1G51913, AT2G28490, CCR3, AT3G20360, AT1G56710, SQE6, AT2G38100, CRK23, AT1G73780, AT5G38180, AT1G21866, RPK1, AT1G49050,
AT4G10220, AT1G02813, AT4G34600, AT4G33810, AT3G14860, AT3G11780, AT1G19860, AT5G19120, BMY3, AT5G23830, AT5G15265, AT4G36010, SQE3, CYP705A9, FEI1, AT2G41810, AT1G25390, AT5G54370, AT5G26670, FLA2, AT5G39120, FCLY, AT3G01380, AT1G70100, AT2G44400,
AT1G34830, AT1G78820, AT1G77525, AT3G32047, AT3G23870, AT2G15170, EMB3108, AT1G52780, AT3G18280, AT3G21351, CYP86A2, AT4G32105, GEX3, PME44, CYP710A2, AT5G44020, BGAL16, AT5G18990, RK2, AT5G36001, GulLO2, CYS1, AT1G12672, AT3G19620, PGAZAT,
DSI-1VOC, AT5G42720, AT5G38960, RLP13, AT2G03200, sks13, AT5G24080, AT1G04680, AT5G49665, GAUT4, AT3G03330, AT1G15180, AT2G15450, AT4G22490, LAC12, AT5G41050, AT3G26610, AT3G61820, AT1G64140, AT5G38160, AT1G19370, AT1G10588, AT4G15053, AT1G23340, AT4G33355,
AT3G48230, AT4G17505, AT59, AT1G47980, RHS16, PGIP2, HAP2, AT5G59330, AT3G43110, AT3G13560, ABCC13, AT3G11825, ENODL12, DIR6, UGE5, CYP735A2, AT1G19500, AT3G15534, AT1G43666, CYP81H1, AT3G63340, AT4G35670, AT2G43670, AT5G61605, AT5G20560,
AT5G28180, CYP96A3, LTP2, RAC10, AT4G34930, AT5G51465, XTH25, AT5G42280, AT5G14890, AT5G38910, AT4G31130

Genes annotated directly: located in, IEA; ISM (731):
ARAB-1, AT1G01310, AT1G04970, AT1G05240, AT1G05250, AT1G06990, AT1G07080, AT1G09245, AT1G09390, AT1G09880, AT1G09890, AT1G09910, AT1G10740, AT1G11765, AT1G12660, AT1G12663, AT1G13605, AT1G13607, AT1G13609, AT1G13755, AT1G14550, AT1G14755, AT1G15757, AT1G19900, AT1G22690,
AT1G24062, AT1G24110, AT1G25230, AT1G26795, AT1G26796, AT1G26797, AT1G26798, AT1G26799, AT1G28305, AT1G28306, AT1G28570, AT1G28580, AT1G28590, AT1G28600, AT1G28610, AT1G28640, AT1G28650, AT1G28660, AT1G29670, AT1G30870, AT1G31550, AT1G31772, AT1G32763, AT1G33607, AT1G33811,
AT1G34047, AT1G34510, AT1G35435, AT1G35537, AT1G44970, AT1G45215, AT1G45221, AT1G45223, AT1G47317, AT1G47450, AT1G47470, AT1G47540, AT1G49570, AT1G49715, AT1G54020, AT1G54445, AT1G56233, AT1G56385, AT1G56553, AT1G56670, AT1G57760, AT1G57775, AT1G57777, AT1G58055, AT1G59833,
AT1G60913, AT1G61688, AT1G61750, AT1G63280, AT1G63522, AT1G63535, AT1G63550, AT1G63590, AT1G63600, AT1G64107, AT1G64195, AT1G65352, AT1G65870, AT1G66100, AT1G68850, AT1G68905, AT1G68907, AT1G69818, AT1G69825, AT1G69828, AT1G71691, AT1G71695, AT1G71866, AT1G74460, AT1G75620,
AT1G76954, AT1G77093, AT1G77100, AT1G80133, AT2G03913, AT2G03931, AT2G03932, AT2G03933, AT2G03936, AT2G03937, AT2G03955, AT2G03980, AT2G04020, AT2G04034, AT2G04037, AT2G04041, AT2G04045, AT2G04046, AT2G04115, AT2G04690, AT2G04925, AT2G06166, AT2G12475, AT2G13542, AT2G14900,
AT2G15010, AT2G17723, AT2G18140, AT2G18150, AT2G18420, AT2G18980, AT2G19010, AT2G19893, AT2G20070, AT2G20463, AT2G20465, AT2G21465, AT2G21655, AT2G21725, AT2G21727, AT2G22420, AT2G22620, AT2G22805, AT2G22807, AT2G22941, AT2G22960, AT2G24615, AT2G24625, AT2G24693, AT2G24800,
AT2G24880, AT2G25185, AT2G25305, AT2G25482, AT2G27360, AT2G28040, AT2G30310, AT2G30810, AT2G32885, AT2G34060, AT2G34123, AT2G36255, AT2G36325, AT2G38380, AT2G38390, AT2G39040, AT2G39540, AT2G40995, AT2G41475, AT2G41480, AT2G42885, AT2G43530, AT2G43535, AT2G43550, AT3G01185,
AT3G01190, AT3G03670, AT3G04540, AT3G04545, AT3G04903, AT3G05727, AT3G05730, AT3G07850, AT3G10185, AT3G10195, AT3G10455, AT3G10460, AT3G10890, AT3G10900, AT3G11990, AT3G14220, AT3G16895, AT3G17070, AT3G17080, AT3G17155, AT3G20270, AT3G21770, AT3G24060, AT3G24065, AT3G24508,
AT3G24510, AT3G24513, AT3G26430, AT3G26860, AT3G26880, AT3G27680, AT3G27831, AT3G27835, AT3G28200, AT3G29797, AT3G30540, AT3G32980, AT3G44115, AT3G45093, AT3G49960, AT3G50400, AT3G50925, AT3G50990, AT3G53950, AT3G54925, AT3G55252, AT3G55254, AT3G55672, AT3G55677, AT3G56540,
AT3G56610, AT3G57840, AT3G59930, AT3G62280, AT3G63360, AT4G00165, AT4G04460, AT4G06744, AT4G08025, AT4G08028, AT4G08039, AT4G08485, AT4G08780, AT4G08869, AT4G08875, AT4G09647, AT4G10603, AT4G10895, AT4G11290, AT4G11393, AT4G11521, AT4G13261, AT4G13263, AT4G13955, AT4G13968,
AT4G14272, AT4G14276, AT4G16195, AT4G16220, AT4G16230, AT4G16270, AT4G16500, AT4G17690, AT4G17713, AT4G17718, AT4G18596, AT4G18823, AT4G18970, AT4G20580, AT4G22212, AT4G22214, AT4G22217, AT4G22230, AT4G22235, AT4G24430, AT4G24973, AT4G24974, AT4G24975, AT4G25980, AT4G26010,
AT4G29033, AT4G29035, AT4G29037, AT4G30170, AT4G30380, AT4G31760, AT4G33420, AT4G33870, AT4G36430, AT4G37520, AT4G37530, AT4G37810, AT4G37950, AT4G38030, AT4G39830, AT5G03590, AT5G03610, AT5G03810, AT5G03820, AT5G03980, AT5G04045, AT5G04047, AT5G05110, AT5G06020, AT5G06030,
AT5G06730, AT5G07230, AT5G08055, AT5G08315, AT5G08460, AT5G08505, AT5G10130, AT5G10310, AT5G12060, AT5G12070, AT5G14130, AT5G14450, AT5G15180, AT5G16453, AT5G17820, AT5G18403, AT5G18407, AT5G19172, AT5G19175, AT5G19315, AT5G19880, AT5G19890, AT5G21105, AT5G22810, AT5G22960,
AT5G23035, AT5G23212, AT5G24070, AT5G26050, AT5G26060, AT5G27238, AT5G27495, AT5G28288, AT5G32619, AT5G33355, AT5G33370, AT5G35405, AT5G37473, AT5G37474, AT5G38440, AT5G38610, AT5G39580, AT5G40150, AT5G40155, AT5G41300, AT5G42223, AT5G42232, AT5G42235, AT5G42955, AT5G43401,
AT5G44973, AT5G45670, AT5G45880, AT5G45950, AT5G45960, AT5G46871, AT5G46873, AT5G46874, AT5G46877, AT5G46930, AT5G46940, AT5G46950, AT5G46960, AT5G46970, AT5G46980, AT5G46990, AT5G47000, AT5G47550, AT5G48515, AT5G48595, AT5G48605, AT5G49680, AT5G50423, AT5G51845, AT5G51890,
AT5G52160, AT5G52605, AT5G52975, AT5G54215, AT5G54220, AT5G55131, AT5G55132, AT5G56368, AT5G56369, AT5G58390, AT5G58400, AT5G59105, AT5G59845, AT5G60553, AT5G60615, AT5G62623, AT5G62627, AT5G64100, AT5G64120, AT5G66390, ATS3, CEL2, CEL5, CKX2, CKX4,
CKX6, CLV3, CTL2, CYS2, CYSA, CYSB, DD18, EDA2, EDA21, EP1, EPF1, EPF2, ESM1, EXL3, EXL5, EXL7, EXLA1, EXLA2, EXLA3, EXLB1, EXO, EXP26, EXP3, EXPA1, EXPA10,
EXPA11, EXPA12, EXPA13, EXPA14, EXPA15, EXPA16, EXPA17, EXPA18, EXPA2, EXPA20, EXPA21, EXPA22, EXPA23, EXPA24, EXPA25, EXPA4, EXPA5, EXPA6, EXPA7, EXPA8, EXPA9, EXPB1, EXPB2, EXPB3, EXPB4,
EXPB5, FLA15, FLA16, FLA17, FLA21, GASA1, GASA2, GASA3, GASA4, GASA5, GASA6, GGH1, GGH3, GH9A4, GH9B1, GH9B10, GH9B11, GH9B12, GH9B13, GH9B14, GH9B15, GH9B16, GH9B17, GH9B18, GH9B5,
GH9B6, GH9B7, GH9B8, GH9B9, GH9C1, GH9C2, GH9C3, GLIP2, GLIP3, GLIP6, GLIP7, GLL22, GUS1, GUS2, GUS3, IDL1, LCR1, LCR10, LCR11, LCR12, LCR13, LCR14, LCR15, LCR16, LCR17,
LCR18, LCR19, LCR2, LCR20, LCR21, LCR22, LCR23, LCR24, LCR25, LCR26, LCR27, LCR28, LCR29, LCR3, LCR30, LCR31, LCR32, LCR33, LCR34, LCR35, LCR36, LCR37, LCR38, LCR39, LCR4,
LCR40, LCR41, LCR42, LCR43, LCR44, LCR45, LCR46, LCR47, LCR48, LCR49, LCR5, LCR50, LCR51, LCR52, LCR53, LCR54, LCR55, LCR56, LCR57, LCR58, LCR59, LCR6, LCR60, LCR61, LCR62,
LCR63, LCR64, LCR65, LCR66, LCR67, LCR68, LCR69, LCR7, LCR72, LCR73, LCR75, LCR76, LCR8, LCR80, LCR81, LCR82, LCR83, LCR84, LCR85, LCR86, LCR9, LYM1, MAN1, MAN2, MAN5,
MAN6, MPL1, PA2, PAP10, PAP11, PAP12, PAP13, PAP15, PAP18, PAP19, PAP2, PAP20, PAP21, PAP22, PAP23, PAP25, PAP5, PAP6, PAP7, PAP8, PAP9, PDF1.2, PDF1.2b, PDF1.2c, PDF1.3,
PDF1.4, PDF1.5, PDF2.1, PDF2.5, PER4, PER64, PGA4, PHI-1, PLA2-BETA, PLA2-DELTA, PLA2-GAMMA, PNP-A, POM1, Prx37, PRX52, PRXCA, PRXCB, PSK2, PSK3, PSK4, PSK5, PSK6, PSY1, RALF1, RALF23,
RALFL10, RALFL11, RALFL12, RALFL13, RALFL14, RALFL15, RALFL16, RALFL17, RALFL18, RALFL19, RALFL20, RALFL21, RALFL22, RALFL24, RALFL26, RALFL27, RALFL28, RALFL29, RALFL3, RALFL30, RALFL31, RALFL32, RALFL33, RALFL34, RALFL4,
RALFL5, RALFL6, RALFL7, RALFL8, RALFL9, RCI3, RHS18, RHS19, scpl1, scpl10, SCPL11, SCPL12, SCPL13, SCPL15, scpl16, scpl17, scpl18, SCPL19, scpl2, scpl20, scpl21, scpl22, scpl23, scpl25, scpl26,
SCPL27, scpl28, scpl29, scpl3, scpl30, scpl31, SCPL32, scpl33, SCPL34, scpl35, scpl4, scpl40, scpl42, SCPL43, scpl46, scpl47, scpl48, SCPL49, scpl5, SCPL51, scpl6, SCPL7, SCPL9, SCRL1, SCRL10,
SCRL11, SCRL12, SCRL13, SCRL14, SCRL15, SCRL16, SCRL17, SCRL18, SCRL19, SCRL2, SCRL20, SCRL22, SCRL23, SCRL24, SCRL25, SCRL26, SCRL27, SCRL3, SCRL4, SCRL5, SCRL6, SCRL7, SCRL8, SCRL9, sks14,
SPH1, THI2.1, THI2.2, TI1, TI2, XYP2

Genes annotated directly: is active in, IBA | located in, ISM (60):
ALP AT1G02300 AT1G06260 AT1G14220 AT1G29080 AT1G50060 AT2G19970 AT2G19980 AT2G21430 AT2G23945 AT2G28220 AT2G28225 AT2G34080 AT3G19390 AT3G19400 AT3G45310 AT3G50610 AT3G54940 AT4G01610 AT4G07820 AT4G11310 AT4G11320 AT4G16190 AT4G19720 AT4G19730
AT4G19750 AT4G19760 AT4G19770 AT4G19820 AT4G23520 AT4G30030 AT4G30040 AT5G61610 AT5G66590 AT5G66815 AT5G66816 ATSBT5.2 CEP1 CEP2 CEP3 ChiC CP1 HEXO2 QSOX1 RD19 RD21A RD21B RNS2 RNS3 SBT3.3
SBT3.5 SBT5.4 SBTI1.1 SDD1 SLP2 SLP3 SOL1 UND XCP1 XSP1

Genes annotated directly: is active in, IBA (29):
- OLEO1 (oleosin 1)
- AT5G01650 (Tautomerase/MIF superfamily protein)
- AT3G49340 (Cysteine proteinases superfamily protein)
- AT5G17080 (Cysteine proteinases superfamily protein)
- AT5G07571 (Oleosin family protein)
- AT3G45285 (ECA1 gametogenesis related family protein)
- AT1G03720 (Cysteine proteinases superfamily protein)
- AT1G14210 (Ribonuclease T2 family protein)
- XCP2 (xylem cysteine peptidase 2)
- HEXO1 (beta-hexosaminidase 1)
- AT2G23445 (uncharacterized protein)
- AT2G35612 (copper amine oxidase family protein)
- AT5G05050 (Cysteine proteinases superfamily protein)
- CEP10
- CEP8
- GRP20 (glycine-rich protein 20)
- AT2G27420 (Cysteine proteinases superfamily protein)
- AT3G43960 (Cysteine proteinases superfamily protein)
- AT5G07600 (Oleosin family protein)
- CEP7
- SAG12 (senescence-associated gene 12)
- OLEO3 (oleosin3)
- AT1G29110 (Cysteine proteinases superfamily protein)
- AT2G23440 (uncharacterized protein)
- AT1G59835 (DNA-directed RNA polymerase II subunit RPB1-like protein)
- AT4G19800 (Glycosyl hydrolase family protein with chitinase insertion domain-containing protein)
- AT5G45120 (Eukaryotic aspartyl protease family protein)
- HEXO3 (beta-hexosaminidase 3)
- AT5G53740 (uncharacterized protein)

Genes annotated directly: located in, IEA (207):
AT5G36420, SCRL28, AT1G51230, CLE25, AT5G59305, scpl36, CLE1, LTL1, AT4G20540, scpl44, AT2G30220, AT5G36440, NPC2, AT1G63570, CLE11, AT1G18120, PAP14, AT5G05825, AT3G48460, AT1G13750, AT3G55665, SEC3A, CLE3, CLE17, AT4G20830,
AT5G55050, AT4G16233, ALDH22A1, AT5G14150, NPC6, AT2G38180, LCR71, AT5G45910, AT4G20570, AT1G51802, AT5G05520, CLE13, AT2G06090, RXF26, SCPL45, scpl50, CLE14, AT5G37690, SPH24, SPH8, PAP16, AT4G20560, AT4G20550, SPH29, SEC10,
CRRSP8, AT2G19060, CLE16, AT3G30385, SPH26, AT3G51990, DD11, GLIP4, AT5G34885, AT5G36470, AT5G18430, SEC15B, AT4G20530, CLE5, CLE20, RALFL2, AT5G04347, AT5G01800, AT1G51240, AT4G07515, SCRL21, AT3G05180, SPH16, AT5G11830, CHAL,
AT2G23148, AT3G09930, AT5G04350, BGLU44, AT3G51730, AT3G50570, scpl38, PRXR1, CLE4, AT1G51250, XYL4, AT3G30387, EXPB6, AT4G28780, GLIP5, AT3G19320, CLE6, AT2G35380, AT3G53100, AT5G09370, AT3G27950, AT3G13898, AT2G04031, CLE7, AT1G63580,
AT3G24068, PAP3, SCRA, AIR1, CLE2, AT5G36410, SPH30, CLE45, AT2G24560, scpl39, SEC10b, At5g29576, AT5G36390, AT3G27329, AT2G43480, AT2G23142, FLA18, AT3G16970, DOT1, CLE12, AT5G11720, AT5G36360, EXL2, AT2G22942, AT2G19050,
CLE21, SEC5A, AT5G36400, scpl14, AT1G15190, AT2G31540, CLE22, AT3G27331, AT3G30383, CLL1, AT5G26090, AT5G14920, AT5G39493, AT5G64110, AT2G23540, AT3G16370, AT4G01130, CLE9, AT1G64010, CLE19, AT5G36450, AT5G11820, AT1G49750, AT5G62200, SEC6,
PSK1, PAP24, RALFL25, AT5G34881, AT1G54620, CLE8, SPH25, AT4G01040, AT5G36380, CLE44, AT4G14020, SPH17, AT3G11210, SEC8, AT1G71250, AT5G34905, ROC7, CLE43, AT5G34887, AT3G47295, AT2G29995, AT5G42957, AT5G39365, CLE41, CLE10,
scpl37, AT3G11070, AT5G36350, CLE27, scpl41, NPC1, AT1G47320, AT5G34882, CLL2, AT2G40250, AT5G36460, AT4G16260, AT2G31550, CLE26, AT1G04645, AT5G36430, CLE40, AT4G12545, AT3G26870, CLE42, AT1G54790, AT1G13608, AT2G16230, AT5G34883, AT5G60805,
PAP28, AT3G30714, PAP27, PAP17, AT3G30247, AT5G42567, PAP29

Genes annotated directly: located in, ISS; IEA; ISM (13):
AO1 AT1G07380 AT2G38010 AT3G02242 AT3G60650 AT5G58980 BETAG4 BG3 BG5 GGH2 GILT GLOX1 SAB

Genes annotated directly: is active in, IBA | located in, IEA; ISM (85):
AIR3, ALE1, AT1G20120, AT1G20135, AT1G23500, AT1G51330, AT1G58525, AT1G58725, AT1G59030, AT1G59406, AT1G62170, AT1G64830, AT1G73610, AT2G04570, AT2G14378, AT2G22155, AT2G24205, AT2G26390, AT2G28010, AT2G28030, AT2G31620, AT2G35580, AT3G03272, AT3G09590, AT3G14820,
AT3G19690, AT3G21900, AT3G21910, AT3G21930, AT3G21940, AT3G21945, AT3G21960, AT3G21970, AT3G21980, AT3G21990, AT3G22000, AT3G22010, AT3G22030, AT3G22040, AT3G22050, AT3G22060, AT3G29040, AT3G29050, AT3G43570, AT3G45220, AT3G58310, AT4G20590, AT4G20600, AT4G20610, AT4G20620,
AT4G20630, AT4G20640, AT4G20680, AT4G25780, AT4G25790, AT4G30320, AT4G31470, AT4G33710, AT4G33720, AT4G33730, AT4G35165, AT5G02730, AT5G14995, AT5G15000, AT5G17340, AT5G26130, AT5G36659, AT5G48210, AT5G48540, AT5G52965, AT5G54062, AT5G57170, AT5G57625, AT5G60945, AT5G60964,
CCP3, CDR1, CHIA, PR-1-LIKE, PR1, PRB1, QSOX2, SERPIN1, SRP2, SRP3

Genes annotated directly: is active in, IBA | located in, IEA (51):
AT5G53905, IDL5, AT5G36330, AT2G27315, AT1G20130, AT3G48675, AT3G42565, AT5G36310, AT4G20645, AT5G44495, AT5G36739, CRP4, AT5G36520, AT5G36320, AT5G36550, AT3G21965, AT3G45245, AT3G22020, AT4G26790, AT3G22053, AT5G36662, AT5G51105, IDL3, AT3G43550, AT3G45248,
IDL2, AT5G53742, AT5G36658, AT5G63170, AT5G42895, IDL4, AT3G45275, AT3G21985, AT5G42170, AT3G21937, AT5G36340, AT5G36657, AT5G36738, AT3G21933, AT1G62160, AT5G36661, AT5G36370, AT3G45252, AT2G42990, AT5G36540, AT3G22057, AT5G36480, AT2G22145, AT5G36500, AT1G20132,
AT5G36490

Genes annotated directly: is active in, IBA | located in, ISS; IEA; ISM (41):
AT1G20150, AT1G30600, AT1G32950, AT1G32970, AT1G66210, AT1G66220, AT2G05920, AT2G39850, AT3G14067, AT3G14240, AT3G46840, AT3G46850, AT4G10510, AT4G10520, AT4G10530, AT4G10540, AT4G10550, AT4G15040, AT4G20430, AT4G21323, AT4G21630, AT4G21640, AT4G21650, AT4G30020, AT5G03620,
AT5G11940, AT5G44530, AT5G45640, AT5G45650, AT5G58820, AT5G58830, AT5G58840, AT5G59100, AT5G59130, AT5G59190, AT5G67090, SBT1.3, SBT3.12, SBT4.12, SBT4.13, UNE17

Genes annotated directly: located in, ISS; IEA (6):
LURE1.6, CLE18, AT2G20562, BG1, AT5G15725, RGF8

Shown not to apply (1):
- APY1 (apyrase 1): located in, IDA PMID:22849572
